Gene set: phosphotransferase activity, for other substituted phosphate groups
Species: Homo sapiens
Database: Harmonizome dataset GO Molecular Function Annotations
Description: Catalysis of the transfer of a substituted phosphate group, other than diphosphate or nucleotidyl residues, from one compound (donor) to a another (acceptor). (Gene Ontology, GO_0016780)
Link: http://amigo.geneontology.org/amigo/term/GO:0016780
Set type: molecular function
Association: gene-molecular function associations from curated gene annotations
Measurement: association by literature curation

Genes (16):
AASDHPPT, CDIPT, CDS1, CEPT1, CHPT1, CRLS1, DPAGT1, GNPTAB, GNPTG, PGS1, PIGF, PIGG, PTDSS2, SELENOI, SGMS1, SGMS2
